Disease: Heymann Nephritis
Species: Homo sapiens
Database: DisGeNET, all sources
UMLS: C1704378
Class: Disease or Syndrome

Score 0.3 or more (6):
ALB, APOA1, C3, GAA, HLA-DQA1, HLA-DRB1

Score below 0.1, mostly text-mined (7):
LRP2 CD40 CD40LG IFNG IL4 LDLR CDR3
